Kinase: MAST2 (microtubule associated serine/threonine kinase 2)
Species: Homo sapiens
Database: KEA3, mentha library
Content: binding partners from mentha

Interacting proteins (31):
ACTN2, APP, BTRC, CDHR2, EGFR, FBXW11, GAN, GCN1, HSP90AA1, HSP90AB1, LATS1, MXRA7, RASSF1, SH3GL2, SLC9A3, SMN2, SNTB2, SRPK2, STK36, SUMO2, TK1, TPM1, TPM2, TPM3, TRAF2,
TRAF6, TTN, YWHAB, YWHAE, YWHAH, ZNF417
